GO0042587 glycogen granule
Homo sapiens, miEAA, miRWalk GO mature

microRNAs (36):
hsa-let-7b-5p, hsa-miR-10a-5p, hsa-miR-10b-5p, hsa-miR-125b-5p, hsa-miR-1268a, hsa-miR-1303, hsa-miR-130b-5p, hsa-miR-15a-5p, hsa-miR-15b-5p, hsa-miR-17-5p, hsa-miR-186-5p, hsa-miR-18a-5p, hsa-miR-192-5p, hsa-miR-193b-3p, hsa-miR-197-3p, hsa-miR-2110, hsa-miR-215-5p, hsa-miR-222-3p, hsa-miR-23b-3p, hsa-miR-26a-5p, hsa-miR-27b-3p, hsa-miR-324-3p, hsa-miR-326, hsa-miR-331-3p, hsa-miR-335-5p,
hsa-miR-423-3p, hsa-miR-484, hsa-miR-505-3p, hsa-miR-615-3p, hsa-miR-744-5p, hsa-miR-769-5p, hsa-miR-877-3p, hsa-miR-92a-3p, hsa-miR-92b-3p, hsa-miR-93-5p, hsa-miR-942-5p
